# CD40 receptor complex

Organism: Bos taurus
Source: Gene Ontology annotations
Aspect: cellular component
Evidence codes: IBA biological aspect of ancestor; IEA electronic annotation

A protein complex that contains at least CD40 (a cell surface receptor of the tumour necrosis factor receptor (TNFR) superfamily), and other signaling molecules.

Genes annotated directly (1):
- CD40 (CD40 molecule): part of, IEA; IBA

Genes annotated directly: part of, IEA (4):
TRAF5 TRAF2 RNF31 TRAF6

Identifier: GO:0035631
Parent terms: is a plasma membrane signaling receptor complex
